GO term: L-serine:glyoxylate transaminase activity
Species: Arabidopsis thaliana
Database: Gene Ontology annotations
Description: Catalysis of the reaction: L-serine + glyoxylate = 3-hydroxypyruvate + glycine.
Identifier: GO:0050281
Synonyms: L-serine-glyoxylate transaminase activity; serine--glyoxylate aminotransferase activity
Parent terms: is a amino acid transaminase activity
Aspect: molecular function
Evidence codes: EXP inferred from experiment; IDA direct assay; IEA electronic annotation

Genes annotated directly (1):
- AGT (alanine:glyoxylate aminotransferase): enables, IDA PMID:11309139; EXP PMID:18235971; EXP PMID:23098902; IEA
